Organism: Mus musculus
Source: Mouse Genome Informatics, Mammalian Phenotype annotations of single-gene genotypes

Genes whose perturbation gives this phenotype (6):
- Chtop (chromatin target of PRMT1): Chtop<tm1a(EUCOMM)Wtsi>/Chtop<tm1a(EUCOMM)Wtsi>
- Nkx3-2 (NK3 homeobox 2): Nkx3-2<tm1Tno>/Nkx3-2<tm1Tno> PMID:10886375
- Morc2a (microrchidia 2A): Morc2a<em1(IMPC)Wtsi>/Morc2a<em1(IMPC)Wtsi>
- Sh3pxd2a (SH3 and PX domains 2A): Sh3pxd2a<tm1b(EUCOMM)Wtsi>/Sh3pxd2a<tm1b(EUCOMM)Wtsi>
- Tnfsf11 (tumor necrosis factor (ligand) superfamily, member 11): Tnfsf11<gum>/Tnfsf11<gum> PMID:26234751
- Satb2 (special AT-rich sequence binding protein 2): Satb2<tm1Rug>/Satb2<tm1Rug> PMID:16751105

Phenotype: abnormal hyoid bone body morphology
any structural anomaly of the main curve of the hyoid bone, from which the horns extend
Identifier: MP:0009917
Synonyms: abnormal base of hyoid bone; abnormal basihyal bone; abnormal basihyoid morphology; abnormal body of hyoid bone morphology; abnormal corpus ossis hyoidei morphology; abnormal hyoid bone base
Parent terms: is a abnormal hyoid bone morphology
